Jejunoileitis
Homo sapiens, Harmonizome dataset DISEASES Text-mining Gene-Disease Association Evidence Scores 2025

Set type: disease
Association: gene-disease associations from automated text-mining of biomedical literature
Measurement: association by text-mining

Genes (32):
TOR1A, TGM2, GDNF, PLP1, S100B, NOS1, MYO9B, ENTPD2, PANX1, ALB, SOX10, TNF, SLC6A12, DEFB118, CHAT, CD8A, IL1B, SLC6A13, VIP, GFAP, TNFRSF8, ITGAE, TJP1, NMUR2, IL15,
TK2, ELAVL3, HLA-DQA1, TLR2, GFRA1, TLR4, TAC1
